# PMC4060771-170289.f1.pdf-287-MSX2 MSX2

Organism: Homo sapiens
Source: Enrichr library Rummagene transcription factors
Set type: gene sets mined from supplementary tables of open-access papers
Resource: https://rummagene.com/

Genes (52):
F13A1 PTPRR CDKN2B GUCA2A KCND3 IL6R MMP7 MS4A12 PAG1 SEMA6D CXCL1 CLDN23 COL13A1 ANK2 FAP SIGLECL1 LPAR1 CA1 CXCL2 IFITM1 MXD1 IFITM3 TIMP2 NEUROD1 SYNE3
DHRS11 SIGLEC1 TP53INP2 DCN SLC4A4 TMEM171 USP2 CDKN2A ZEB2 POSTN PLAC9 CXCL3 CDH3 PKIB SLC26A3 CHGA GPNMB GCG SIGLEC24P CP CA4 ADAMDEC1 EDN3 COLEC12 SNAI2
NR3C1 CPNE8

Study: PMC4060771
